Organism: Homo sapiens
Source: miEAA, NPInter mature

microRNAs (107):
- hsa-miR-2116-3p
- hsa-miR-149-3p
- hsa-miR-3163
- hsa-miR-2861
- hsa-miR-661
- hsa-miR-101-3p
- hsa-miR-3148
- hsa-miR-3169
- hsa-miR-3176
- hsa-miR-362-5p
- hsa-miR-766-3p
- hsa-miR-138-2-3p
- hsa-miR-3192-5p
- hsa-miR-3180-3p
- hsa-miR-4275
- hsa-miR-297
- hsa-miR-182-3p
- hsa-miR-300
- hsa-miR-21-3p
- hsa-miR-507
- hsa-miR-660-5p
- hsa-miR-2355-5p
- hsa-miR-1909-3p
- hsa-miR-1322
- hsa-miR-3150a-3p
- hsa-miR-633
- hsa-miR-142-3p
- hsa-miR-1228-3p
- hsa-miR-4253
- hsa-miR-877-3p
- hsa-miR-455-3p
- hsa-miR-3173-3p
- hsa-miR-5688
- hsa-miR-484
- hsa-miR-3117-3p
- hsa-miR-374c-5p
- hsa-miR-7-1-3p
- hsa-miR-323a-3p
- hsa-miR-539-5p
- hsa-miR-31-5p
- hsa-miR-369-3p
- hsa-miR-1-3p
- hsa-miR-302d-3p
- hsa-miR-3155a
- hsa-miR-345-5p
- hsa-miR-376a-3p
- hsa-miR-888-3p
- hsa-miR-302b-3p
- hsa-miR-494-3p
- hsa-miR-96-5p
- hsa-miR-3184-5p
- hsa-miR-3133
- hsa-miR-583
- hsa-miR-330-3p
- hsa-miR-193b-3p
- hsa-miR-500b-5p
- hsa-miR-495-3p
- hsa-miR-135b-3p
- hsa-miR-23b-3p
- hsa-miR-548l
- hsa-miR-122-3p
- hsa-miR-454-3p
- hsa-miR-532-3p
- hsa-miR-1306-3p
- hsa-miR-181c-3p
- hsa-miR-421
- hsa-miR-557
- hsa-miR-7-2-3p
- hsa-miR-567
- hsa-miR-1271-3p
- hsa-miR-1298-5p
- hsa-miR-556-3p
- hsa-miR-1236-3p
- hsa-miR-602
- hsa-miR-3190-5p
- hsa-miR-4261
- hsa-miR-1296-5p
- hsa-miR-564
- hsa-miR-1273c
- hsa-miR-9-3p
- hsa-miR-188-3p
- hsa-miR-2115-3p
- hsa-miR-193a-3p
- hsa-miR-513a-3p
- hsa-miR-155-3p
- hsa-miR-561-3p
- hsa-miR-34a-3p
- hsa-miR-218-1-3p
- hsa-miR-381-3p
- hsa-miR-376b-3p
- hsa-miR-4325
- hsa-miR-186-3p
- hsa-miR-212-5p
- hsa-miR-4282
- hsa-miR-515-3p
- hsa-miR-423-3p
- hsa-miR-625-3p
- hsa-miR-1206
- hsa-miR-1914-3p
- hsa-miR-361-3p
- hsa-miR-569
- hsa-miR-655-3p
- hsa-miR-135b-5p
- hsa-miR-206
- hsa-miR-450b-3p
- hsa-miR-590-3p
- hsa-miR-383-5p

microRNA set: CNBP
